Organism: Mus musculus
Source: miEAA, GO Annotations indirect mature

microRNAs (9):
mmu-miR-122-5p, mmu-miR-3082-5p, mmu-miR-3097-3p, mmu-miR-3473d, mmu-miR-370-3p, mmu-miR-5046, mmu-miR-509-5p, mmu-miR-674-5p, mmu-miR-717

microRNA set: arachidonic acid epoxygenase activity (GO:0008392)
